# ALG5

Organism: Homo sapiens
Source: Harmonizome dataset Pathway Commons Protein-Protein Interactions
Set type: interacting protein
Association: protein-protein associations from low-throughput or high-throughput protein-protein interaction data
Measurement: association by data aggregation

ALG5, dolichyl-phosphate beta-glucosyltransferase. This gene encodes a member of the glycosyltransferase 2 family. The encoded protein participates in glucosylation of the oligomannose core in N-linked glycosylation of proteins. The addition of glucose residues to the oligomannose core is necessary to ensure substrate recognition, and therefore, effectual transfer of the oligomannose core to the nascent glycoproteins. Multiple transcript variants encoding different isoforms have been found for this gene. [provided by RefSeq, Nov 2008] (NCBI Entrez Gene Database, 29880)

Genes (7):
E2F1, E2F4, RB1, RBL1, RBL2, TAF1, UBC

Link: http://www.ncbi.nlm.nih.gov/gene/29880
